Organism: Mus musculus
Source: miEAA, GO Annotations indirect mature

microRNAs (5):
mmu-miR-381-3p, mmu-miR-467f, mmu-miR-539-3p, mmu-miR-669b-5p, mmu-miR-669m-3p

microRNA set: triglyceride transfer activity (GO:0140344)
